Organism: Homo sapiens
Source: Rat Genome Database disease ontology annotations
Evidence codes: IAGP association of genotype and phenotype

Genes annotated directly (1):
- POU3F3 (POU class 3 homeobox 3): IAGP from ClinVar; IAGP from OMIM; IAGP from ClinVar PMID:25741868; 3 more

Disease: Snijders Blok-Fisher Syndrome
A neurodevelopmental disorder characterized by global developmental delay, hypotonia, variable impaired intellectual development, and specifically impaired speech and language acquisition. Patients achieve independent ambulation. Dysmorphic features include abnormal, cupped, or prominent ears and ocular anomalies.
Identifier: DOID:9004310
Synonyms: POU3F3-RELATED DISORDER; SNIBFIS
Parent terms: is a Muscle Hypotonia; is a Developmental Disabilities
